ATF1 (activating transcription factor 1) (part 1 of 4)
Homo sapiens, TFLink, small- and large-scale evidence

Targets (13131):
THBS2, WASHC5, PTPN9, GLDC, SLC39A7, MICOS13, RBM24, TMEM254, UTP25, KIF4A, TBCCD1, SMC3, FBXO15, PLEKHG3, E2F5, CEP120, ZNF281, IL1A, ZNF813, SCRN3, NT5C2, RPRD2, SLC35D2, OXNAD1, PCDHGA3,
NBN, TCP11L2, RASSF4, GLIS2, SRP14, FAM174B, PYROXD2, PHGR1, LBX2, BTF3L4, ALLC, RAB8B, PAFAH1B3, HHATL, PAQR4, FBXO9, DNAJC19, ZNF92, ZNF749, NOP9, CLSPN, LGALS2, MCTP2, ZNF263, KTN1,
THBD, LTBP4, KPNB1, CISD2, TIMCC, WDR46, RNF146, VPS39, RXRA, ELK4, RTBDN, DNAJC7, SYN3, ZNF783, SUN1, WWC2, ANKRD37, CIP2A, ABHD15, RHBDF1, TRIB2, HEG1, SLC8B1, RPL19, COPG1,
MGST3, RAN, AARSD1, TSNARE1, COL2A1, NPR3, ARSG, LDLR, VIM, LYSMD4, TMEM158, APC2, PFN2, FUNDC2, PHB2, HSPB6, GPANK1, HDAC4, MMUT, ABCD4, C1QL1, SPACA5, MAPKAPK2, ARIH1, CFAP20DC,
NT5DC2, STARD5, NPC1L1, CAAP1, CCDC117, ST3GAL5, BTBD19, NUCB1, CXCL17, ZNF233, MORN1, OTUD5, ETV1, TMCC2, ACAD8, GSK3A, NPPC, BRD4, MYBL2, RBPMS, KIDINS220, SLC17A7, DRC8, NAGS, PPP1R18,
CDH23, BCL2L12, NUPR1, ZNF596, HSD17B11, AMIGO1, RGS16, C2orf69, ABTB3, GNAT1, NUP214, AKR1B10, ZNF572, PALB2, UCK1, RRAS2, REL, PFKFB3, RADIL, VEGFA, RPS6KA2, PABIR1, TLCD3A, SLC35H1, SEMA3C,
RPF1, RIMKLB, ADGRA3, RUFY1, CCDC39, RAP2A, DIDO1, ZFAND3, LIM2, PTGER4, CSKMT, NXPE3, SPATA2L, RGMB, CSTF2, FBXL4, SVOP, MTURN, UBE3B, ZNF143, ARNT2, PPP2R2D, TMEM169, FAM124B, ELAC2,
HEY2, PRIM1, LIG1, GNPNAT1, VEZF1, GFM1, IDH3A, COMMD8, SERBP1, SRP19, TAPBP, TSSK6, IL12RB1, RPS18, SNORC, TRMT1, PJA1, TTC39C, HLA-C, USH1G, NPM1, HAP1, TES, TYROBP, NDOR1,
SENP3, TNIP1, NCKIPSD, COL9A3, IMPDH1, ZNF441, NDUFB10, SULT1A1, AURKB, RPL17, VAPB, KCNN3, BMP4, AHNAK2, PLOD2, TBCK, PDPK1, GALK2, TTC22, NDUFS2, SEC24D, ECI2, PARP2, UBR5, ZFHX2,
MED1, CASP7, EPDR1, PIGW, ABCD1, PIWIL4, JADE3, UBE2R2, YTHDC2, ABHD1, DNAJC28, CLCN3, PIAS2, CGGBP1, RTN4RL2, NEURL2, MAML1, GLT6D1, TACC3, TPX2, ZNF318, FAM167A, UBALD1, PLCH1, UCP2,
PRKAR2A, MOB3B, KCTD9, PRTFDC1, C2orf42, DUSP18, TPH2, POLR3E, DDX31, ZBTB46, TEX9, PIP4P2, DNMT1, PSMA2, LRRC41, HDAC7, SPR, OBSL1, ANAPC2, KAT8, CFAP43, NAA80, LAX1, ZFYVE26, SLC27A5,
DHRS2, PIK3AP1, NUDT16L1, SEM1, DNAJC5G, BSX, POTEF, ACVR1B, NUMB, ANP32A, CDKN3, MPIG6B, MANSC1, PTPN4, PDCD10, RAD52, RERE, HCFC2, RAB4A, RIDA, METRNL, METTL4, ACTR6, ILF2, MICAL3,
BCAS2, ANKRD54, NEK10, PTGR1, LOC102723971, WDHD1, URGCP, EIF1AX, PTDSS1, PERP, ABR, DNMBP, SLC12A2, TLN2, MYD88, KIF23, UBXN2B, PRKAG2, IMMT, PROKR1, EFR3B, SF3A2, CFAP52, MORC4, TMEM234,
EMG1, CIAO2B, ZNF140, HINT2, ZBTB8B, GRIN2A, H3-3A, HOXB9, LHFPL5, MACROH2A1, DCUN1D4, TOP2B, SH3BP1, C2CD4A, EFL1, ZNF266, CFAP54, KCTD13, GAK, SRRM5, ZDBF2, OTUD7A, F7, AVIL, MYCBP2,
ZNF774, TMUB2, RBBP7, DNAH9, ISCA1, G6PC3, NPAS1, PTPN12, SLC2A6, ZG16, SMUG1, CYB5D1, UGT2A3, MYBL1, TMA16, ANKRD13C, TARS3, SOD1, CA13, CPED1, NUBP1, B3GNT4, SLC25A43, DAP, NANOS3,
TCEAL1, CKS2, ITM2C, PPP2R3B, DKKL1, LRRC63, GLB1, RIOX2, HACL1, DPEP2NB, OBSCN-AS1, CHCHD2, MMGT1, KCNH5, RB1, STARD3NL, ZNF182, COG3, C5orf24, ZNF423, MINDY1, DTYMK, AKAP13, CDA, ARPC3,
NOLC1, TGFBR2, CFDP1, XRRA1, MZT2A, KIF3A, RMND5A, TMEM175, FAM228B, FCHSD2, ZNF256, JTB, CLYBL, ARF5, TSPAN1, KITLG, GTPBP2, ACSF2, PIGM, PFDN2, WDR4, NAAA, SNX27, PPP1R8, HSD17B8,
PLD3, LRSAM1, TIMM10B, ZNF768, FAM174A, NICN1, DRC2, FST, DENND2B, PPP1R9A, DTNA, TBX10, TBC1D20, IFI30, DMAP1, TAMALIN, TBX18, RAB6B, RTKN, ZMYM2, RIMS3, MAPKBP1, TPGS2, TENT2, DYNC1I1,
GM2A, NANP, ADRA1B, LYRM2, RNF144B, ST20, PSMD5, EXTL1, TMEM69, TINAGL1, GSTO1, ZNF624, BAMBI, TMED7, ATP5F1B, SORBS1, SGF29, UPF3A, JAKMIP1, PDCL, GLYR1, C6orf62, CDC42SE2, P2RX3, SLC25A10,
MPZL2, ZFYVE21, SLC19A1, RHOBTB2, CHEK1, RHOD, MLYCD, BHLHA15, PHAF1, STX5, LCOR, BUD13, MAGEC2, PNMT, RTN4RL1, MRPS10, HLF, PRAP1, CNOT3, LZTS1, RPL11, RNF126, ARL2BP, DYRK4, INF2,
IL1RAP, RRN3, ARHGAP5, MPHOSPH9, FYN, SIDT2, RALGAPA1, CPT2, MED29, RPS27, RASIP1, SACK1A, TSC1, KRABD5, ATMIN, MAPRE2, CSF2RB, MRPS35, ZNF683, CSGALNACT2, H3C1, PDZD11, ADK, MTHFD1L, PCF11,
ZNF786, PMM2, USP16, GGT6, AKAIN1, HTR5A, ANKRD13D, TPRG1L, SAPCD1, UFSP2, LRRC40, ZNF706, SPRED2, ADAMTS6, ZFP69B, KLHL20, POU4F1, UFSP1, TENT4A, BRME1, UBE2E3, ALDH4A1, BUB1B, SNRPB2, PACS1,
YJU2B, SECTM1, PUM1, STK17A, SLC61A1, CMTM4, MCCC2, ZFAND5, POLN, FAM76B, ATP23, USP54, COG8, POGLUT2, GYS1, DIP2C-AS1, NCAPH, CDKN1C, DNAJB1, SDHAF2, TTF1, ODAD4, MPHOSPH6, CSRP2, ATP6V0D1,
CALCA, EEF2, PPP2R5B, SHMT1, ZNF576, DDX60L, REM1, C8orf74, ASCC3, GPX4, FAHD2A, PFDN6, LPIN2, CDH17, FCGRT, TRAPPC3, DNLZ, CYP4F12, MYO15A, ZNF236, QTGAL, TPR, TMEM41A, ZW10, MDS2,
DNAJC11, SNRPD1, DUSP22, CAD, KIFAP3, DMRT2, RBM39, H2BC11, STX7, POLE, RNF39, H2BC21, SCAMP3, TENT4B, PIK3C2A, SLC46A1, FNDC8, SEC31B, NOL4, SH3GLB1, HES1, SLC35F6, DAB2IP, UBE2M, RAD54L,
SP100, YPEL5, EARS2, NSMCE2, CD300LB, ARHGEF11, RPL18, SPTA1, RAB36, RUVBL1, GATA6, TTLL9, SETD9, NEK7, EPS8L3, PQBP1, RHBDD1, CDC14B, TXNRD1, CDO1, GGCX, DSTN, MYDGF, LZTS3, WASF1,
SFN, AATF, ZNF672, ZNF253, PAIP2, SMCR8, ADSL, SLC30A10, PMS1, OR2I1, ZNF410, ACAT1, RAP2C, IL20, CPS1, BDKRB2, NEIL3, SLC25A29, OSTF1, TPD52, SLC2A10, AASDH, YAP1, GAD1, ADCK5,
MAP3K12, INTS3, BACH1, RNF169, FAHD1, SNX16, NDUFAF3, IFT52, RGL1, PIWIL2, RBM12, FOXO3, PPIL2, EHMT2, FLVCR1, SPON2, OSGIN1, TP73, TMEM209, SGK2, ARHGEF37, MAPK8IP2, TSPAN15, ZNF490, NEFH,
CARMIL1, NDC1, MYO1D, FN3K, TUSC3, PRRC2B, OTOP2, PDE1B, ANKRD11, SH2D2A, STAT6, COG1, FTCD, MYBBP1A, TPPP3, VWA7, ATG16L1, GSTP1, PSMD3, RNF122, STX19, TRAV13-1, UMODL1, SMIM13, RAET1E,
RORC, FANCB, PRICKLE4, DAGLB, PARN, CAMK2B, NOL12, LIN9, ANTXRL, CDC42EP4, MTFR1, TEX15, NMRK1, ELL2, PPAT, MDH1, SRFBP1, C6orf120, FMN1, TCEA2, ZNF544, PHC1, MEIG1, B4GALT7, DNAAF2,
PSMC3IP, CYB5A, FRA10AC1, RAD51, WNT10A, RSRC1, RELCH, HMGN4, TBC1D16, ERGIC2, AFM, TMEM74B, EMD, DIO1, AMIGO2, MBOAT4, DMXL2, SSB, TRIB1, SLC9B1, MAGI3, ABTB2, ELP1, P2RX4, CARF,
ZNF354A, L3MBTL1, NEURL3, AKTIP, YPEL1, MLLT10, TRIM58, ANKRA2, ALDH6A1, ZNF664, ARHGEF12, PI4K2A, BBS10, CHAMP1, GRWD1, GNPTG, RGS12, HNRNPAB, PIGK, CCER1, ZIC4, NUP42, CFAP58, OSCP1, MTSS1,
ADGRV1, FANCG, B2M, SLC22A14, ZNF528, CHPF, ZNF391, DNAJC25-GNG10, HK2, EIF4E, HEMGN, FCHO2, SFXN3, ZNF429, NSA2, CHLSN, NOD2, LNP1, ITGB3BP, SARM1, MSANTD1, ERGIC3, USP49, BIRC3, RNASET2,
GLA, MARVELD2, ZNF230, QTRT2, PLAGL1, KIAA0319, XPO1, SRGAP3, LEF1, IGKV6D-41, SMPD4, FXR2, ZGPAT, HOXB4, FAM168B, SUCLG2, ACTR5, FRMD5, TMEM203, PLA2G15, SLTM, VCF1, ADSS2, NUTM1, GHRHR,
NME2, PPIB, MAP3K4, P2RX6, MAIP1, PRPF40A, TAF5, SLC45A1, PLAAT3, H2AC20, TPBG, P2RX5, NPPB, PPAN, SBNO1, ABLIM1, ZNF17, SLC39A6, NUDT13, FAM186A, GP6, GALNS, UNC50, ACP6, ARRB2,
CRELD2, SCLY, TAF11, CYP2D6, GPER1, NHSL1, FIS1, EHBP1, H2BC26, SLC25A15, SLC22A11, BCAR3, TBXAS1, EXTL3, USP53, FOXH1, DNAJC27, KLHL18, ATP8A1, TOR3A, PRR11, CDKL5, ZNF324B, BOLA3, LGALS1,
MAPT, MORF4L2, BAHD1, TSLIG3A, C19orf44, PPA2, NFKBID, TATDN3, TRMT2B, RND1, HCCS, NEMP2, CHRND, CLTB, PRDM2, ELFN1, CCNDBP1, NAXE, BHMT2, LRFN3, ANP32B, ZFPL1, FRMD1, ATP8B3, MPP3,
RDM1, JADE2, MRPL45, ZNF160, AMOTL2, ESAM, SGK1, TIMM23, ABHD14A, ACTL9, SPRYD7, ESCO2, ID1, MFAP1, MACIR, PRELID1, SCNN1G, FBXO27, KCNG3, NDUFA3, TSPAN10, BDH2, P4HB, GALNT1, MRPS23,
BLTP1, TRAPPC8, NXT1, ABI2, PGM3, FBXO11, TMEM154, CDCA7, RNF8, ZNF787, SYNE4, CBLN3, SETX, NUF2, HAAO, PBX3, TAF1C, SERINC1, CFL1, IGLV10-54, GFI1B, CEP290, ZNF558, MYEOV, GRIA2,
NFXL1, AURKAIP1, RYR3, PRPF18, PLEKHG2, ZMIZ2, CTH, SAMD8, TSKU, SMG6, SLC35B4, ZSCAN21, BRD10, GRSF1, IFT25, SPIN4, SNX2, PDZD9, MFSD2B, MIB2, SHCBP1, PLS1, HMGN2, DHRS4, NBPF11,
URB1, TBCD, ACOX2, IKZF3, ZNF45, FKSG59, AGR2, PIP4K2B, PTPRN, FGFR1OP2, JMJD4, PRPSAP1, RUSC1, ARHGEF16, ZNF593, ADAM9, RPS6KA4, NEDD4L, GOLM2, RNF10, ABHD10, LIN37, NYAP1, RAP1A, ANKRD28,
MAGEA12, UBE2S, LOC441493, KIF2A, NCBP2, ARMCX1, MIX23, KCNJ6, SPTAN1, ABHD16A, YTHDF2, TBCB, RPL7A, MYLK3, SDHAF1, SLC12A5, GFPT2, RRAGA, CHAF1B, BRF2, USP1, CCDC112, AHCTF1, SLC22A17, CCDC82,
CATSPERE, WASHC2A, GLMN, PTEN, VEGFB, MRPS2, ARHGEF2, PARP11, SYTL1, ROM1, MYL11, CRNKL1, GOPC, PARD6B, ASPH, BCL2L11, RASD1, SCG5, SPECC1, ARL6IP1, THADA, TEX2, USP38, ATXN7, SLC12A1,
LTBP1, NUTF2, KRTDAP, GPR162, SREK1, FAM220A, RASSF7, CDC6, MNAT1, KPNA1, WNT1, ZNF221, EPG5, ADRB3, LAMTOR3, SPATA6, ENPP3, TNNI3, NCSTN, DGKA, RBM12B, LHX2, ZNF254, PARVB, EIF5B,
DDX3X, CSAG1, IGF2BP1, FLOT2, ZBED8, EMX1, DNAJB8, CLEC17A, ZNF518A, GPR35, MYL12B, CIRBP, FHAD1, CDKN1A, ARVCF, CDC42EP2, GPATCH8, FBXW8, SULT1C4, CNNM2, MAU2, DNAI1, EIF1AY, ZNF669, SULT2A1,
EFCAB11, DGKI, TLCD4-RWDD3, NGDN, RPLP0, ASNS, RAB21, VDAC2, EIF4A3, RBM38, EML6, PARVG, ABI1, NOXO1, SCAF8, RPS21, SPATS2, NDUFAF5, RABL3, PTGES3, SECISBP2, ACYP2, DDR2, RGS20, DZANK1,
ZNF264, RASAL2, WASHC2C, SMPDL3A, DMAC2L, ZBTB17, LSM1, AK3, CLCC1, MTMR4, LYPLAL1, ZNF549, TMEM161A, SND1, RAMP1, MYCBPAP, DOC2A, GYG1, SPINK4, CHD8, TUBG2, PRKCZ, PIGG, HFE, QPCTL,
HELZ2, PPP1R10, RPP40, KLHL5, SLC35C1, GNB2, GCN1, MOCS2, RPL36, ATP5ME, SCNM1, B3GALT4, HBG2, ARHGEF39, SYBU, CPNE1, CEP63, SEMA4F, MT1F, UROC1, COBLL1, PFN4, FOXA1, LCP1, DNAJB11,
AKT1, MBD3, DCTN3, DRAM2, KNL1, ERN1, VSNL1, PRKN, SLC25A37, FXYD2, AGTRAP, KCTD21, NBEAL2, RNF26, ADAMTS4, SLC23A2, RIPOR3, MADD, ATP5MF-PTCD1, GOLGA7, SLC39A3, FLNA, IDE, STX4, ZNF586,
LIPE, SLC29A1, C1orf232, EIF4E1B, NRN1L, ZNF316, S100A14, PPM1L, HTATIP2, NAA15, ZNRD2, NT5C3A, ANKRD16, MDH2, CTNNB1, EFNA2, MGAT2, HBE1, INPPL1, MRPL52, SLF2, RTEL1, ANXA9, PIGL, TMEM232,
CSAD, ACAA2, ZNF514, ATP2C1, DOP1A, GRK5, HNF4G, GLUL, ANKRD36, TMEM167B, SLC2A9, RNF13, BBS5, ALKAL2, FXN, CLMN, SH3GL1, CDH13, SFPQ, WNT3, ZNF341, RAB30, PKN3, RRAGB, POC1A,
NOAZFP, MRPL4, PPP4R3B, GINS3, MAPK11, COA3, FBXO42, GZF1, TTBK2, SH3BP2, HNRNPH1, MORF4L1, OLFML1, DGKQ, EPN1, PGPEP1, GBA2, MED24, PPP1R9B, KLHL9, LGALS12, STPG1, SLC35G1, CREB3L2, CDK17,
COA6, KIAA0513, POLR3C, FXR1, TNRC6A, MORN5, LYST, DIPK2A, TOP3A, HYAL3, RPL10A, STARD8, GCNT3, CDH15, AKAP10, POMT1, TTC5, POLRMT, LRIG1, FLAD1, SVIP, EIF5A, LCN10, CLDN6, ATP6AP1,
RIIAD1, TCOF1, ECH1, NETO2, DGKD, TUBGCP2, CHURC1-FNTB, ITGB1BP1, MFN2, ERCC6L, ZNF346, CCDC93, TAB2, CLCF1, TRAM2, ANP32E, SDF4, CASP8, KCNJ4, EPHA2, LRRC57, KIF17, MRPL33, PPM1B, PSMB7,
FOXL1, C16orf95, TIGD1, TSPYL1, MCM3, ELOC, SLC9A1, IFT172, ITGB5, CFAP61, GMPS, CKB, UTP23, ARL5B, KTI12, CD36, MCM3AP, AMPD3, ZBED4, BATF2, TNNC1, SERPINA6, SHMT2, PI4KB, PNCK,
GPAT3, ZNF311, ATP5PD, STT3B, TM6SF1, CDK12, HTR1A, YBX2, EIF2AK2, SUSD1, DCAF16, GOLIM4, IL12A, SLC25A47, NHLRC1, STYX, SNX12, P3H2, ZSWIM8, ZNF585A, SLC39A10, ZNF696, LHX5, PDLIM7, ATAD3C,
MED31, ZNF28, TIMP2, GGT1, ATP6V0A2, MRPL17, CNOT11, RLN3, NMI, TGOLN2, GIT1, NPAT, DAND5, TEAD3, ZNF764, PTGER2, TASP1, PRCD, FOXN3, MPC1, APOC2, ZNF41, APOOL, KDM4C, JDP2,
LGR4, PIM3, PCGF6, GABPB1, PHF8, NFE2L2, MTF1, DPAGT1, C4orf36, PIMREG, CDCP2, FDXR, CASKIN1, PCDHB9, CFAP68, KLF5, STMN1, KCTD16, ADIG, SMIM10L1, RPP25L, MACROD1, INO80D, MUC12, FAN1,
GOLGA4, RPL26, RHBDF2, LOC402624, CAPN12, NPL, ACIN1, GFUS, ZNF468, ZDHHC8, ALG12, TRAPPC12, PPP1R13B, NDUFV2, TXNL4A, FOXC1, SPATA13, GLCE, HCFC1R1, ZMAT2, CD46, NRIP2, RSRP1, REEP4, ANAPC11,
DENND2A, ZWINT, PPIF, TOE1, SCN5A, NOS1, HGH1, SLC1A5, GLIPR1L1, PMM1, UBE2J1, MDP1, PDGFC, ZKSCAN4, ADAM17, OCIAD1, RAB1B, DSN1, MANBA, PLA2G6, MAST4, LAGE3, GTF2H4, NOP58, ATAD2,
RPS2, PAK1, CEP70, RTKN2, CPSF4, RANBP3, TALDO1, PCBD1, FGL1, TRMT1L, HLTF, ACOT6, CCNC, KRTCAP2, EEPD1, TKFC, TLCD3B, BCL7C, GOLGA2, TMIE, ZNF75A, TCIRG1, SPRY4, MED12L, CPSF4L,
ZCWPW1, NAPB, BDP1, SLC25A22, EXO1, PON2, SMLR1, MINDY3, HEATR3, GHITM, PGD, SORBS2, RPS6KB2, IRF2BPL, PHF2, ATP7B, XPOT, MED30, APEX1, TMEM72, IRF9, CASTOR1, LIPG, SNX24, IDNK,
AIFM2, TRIM7, C16orf89, EVA1B, HABP2, SLC38A5, UBA6, OAZ1, ZNF138, SMARCB1, UBE2J2, ASB5, TRAK1, SLC38A11, LRRC61, NCBP2L, MEGF9, SCML2, ARHGEF9, RBBP4, AHSG, LY6G5C, SRRD, CRIPAK, S100A16,
CCDC92, CCND3, ZFTRAF1, TGFB2, FSD1, SYT4, TFEB, ARRDC1, TCEANC2, TM9SF2, VPS28, NUDT6, RUBCN, WAPL, VPS50, LPCAT2, EFTUD2, TMEM33, ASMTL, TESK1, ZNFX1, TDRD10, ZNF502, PHF10, STRIP2,
F12, ANKRD53, DENND6B, SEPHS1, SUPT4H1, SLC31A2, SUGP2, RPL13A, CBX8, SESN1, EFCAB10, CHCT1, HDHD3, MKI67, SQOR, PRRT1, IFNAR1, TFG, PDK1, IGLV1-47, INTS8, NFKBIA, WBP1, DCTD, TATDN1,
POLD1, MAP4K4, FGFRL1, FBH1, MOGAT2, TNRC6B, DRG2, MLKL, SUFU, DNPEP, ENOX2, NAP1L1, NOVA1, CUL4B, FITM1, ATM, RSBN1, NSL1, IL17RD, CPNE7, TESK2, STRBP, AASS, IZUMO2, PGGT1B,
SLC46A3, KIAA1143, TOR1AIP2, CREB3L1, TMEM50B, FTSJ1, PKDCC, SPATA33, KNTC1, CFAP184, AHCYL2, SLC5A3, LORICRIN, NRL, UTP6, AGO1, LRWD1, REPS1, EPHB4, ZNF622, ZNF587, UGT2B10, DORIP1, MRPL13, FAM218A,
SMAD2, CTSC, OXLD1, SNX33, E2F1, CDCA5, DHRS11, CIMIP2B, USP5, COMMD6, JAGN1, SPESP1, KDM1B, PATL1, ADO, CLIP4, ZNF629, MTA1, AGFG1, CIMIP5, RAD50, WDR37, ZNF680, GTSF1, CIZ1,
CCDC22, NAT1, NTS, H2BW2, SESN3, DDX20, TNPO1, LMAN2, NFE2L1, EXOC1, GPNMB, KCTD14, AHRR, TOMM34, SAR1A, SMAP2, GZMM, CHST12, NDUFS4, FARP1, ASB6, DHX58, RAB5B, DENND6A, BLOC1S5-TXNDC5,
MKKS, ETV6, TMEM255B, RNF128, SLC25A18, TSNAX, IGBP1, DLX4, CDK16, NUP210L, ZCCHC7, HIKESHI, COL21A1, NDUFB9, SNCAIP, TYW3, UBE2O, ELOVL6, STX8, HYAL1, POLH, SLC30A5, ATP6V1C1, PDE12, SMARCD1,
MICALL2, TMEM182, POLD3, ZNF414, HSF1, DDO, IDH2, TUT1, SMCHD1, PLEKHO2, BLVRA, GOLGA6L7, LMAN2L, KPNA7, TVP23B, CDKN2B, TG, CPEB3, COX20, SFTA2, CCT8, LIMCH1, UFD1, RAB29, TENT5B,
ZCCHC4, CHST7, CLIC4, SP140L, DBF4B, REST, CCP110, SPIDR, MANEA, CCL27, D2HGDH, CCL16, TAOK3, LRP4, STAG2, EFCAB6, KHK, VMA12, DPM1, HAUS6, ZNF689, EBF1, RPS3, TRAV41, RHBDD3,
POLR1F, CEMP1, OVGP1, ABCA6, TMEM259, EXOC7, SLC6A12, ACSM1, ZNF250, ESF1, RNASEL, RNF24, METTL22, NDST1, CMAS, MECOM, SOCS3, CTXN1, LRIF1, CRHR1, SRPRA, SNRPG, IVD, DDX10, CD99L2,
RRS1, SDF2L1, HR, GOLGA3, CCDC33, CTCF, ZNF267, NUDT18, RSPH1, AKT2, ZNF148, FAM182B, BCL11B, KCNC3, CYB561A3, ZBTB7C, TRAV5, GIT2, ALG6, RAB3D, CCDC77, STARD10, FMO5, NKX6-1, TSTD3P,
SLC9A8, RUSC2, GRK6, SAXO5, DDR1, SERAC1, VTI1B, DZIP1L, SMARCC2, ATG101, FRRS1, RAB18, SEL1L3, COPS3, DOT1L, PEA15, MIEF2, C4BPA, DLEU1, PHLDB1, HCN3, EPHA4, KIZ, CD59, NSMCE4A,
KMO, NKX6-3, MIEF1, GBP2, CCHCR1, PLEKHM3, ZNF433, BBS4, ZC4H2, SEC16B, RNF187, ZNF229, CYCS, THOP1, CAGE1, NDUFS5, HNRNPF, TRA2A, ZFP64, ELL, TIMM29, SYCE3, TRAF6, ZNF486, NUP62,
H2BC9, ACER2, CYP2S1, ASGR2, SRC, SNX29, LSR, LDLRAP1, CSNK2B, LAPTM4B, PFAS, GATA1, BAD, AIMP2, TSR2, ZC3H8, ZFPM1, RBPJ, GNL3, ALAS1, TEX10, MLF1, DDI2, EGR4, YEATS4,
COPG2, OR10G7, RNF7, CAMTA1, BTN3A1, LMTK2, MAGIX, RPRD1B, CUTA, ME2, UPF2, NUP43, ARSD, RBM23, SMIM10, TMEM79, TUBB2A, ODC1, FIP1L1, PSMG3, SLC37A3, ADA, FOXK1, GPT, ENTR1,
GDF9, POFUT1, TOM1L1, NAALAD2, UNC119, SLC6A9, RAET1G, POLL, RTN4IP1, GUSB, HSD17B10, ZC3H15, CEP131, POGLUT3, UCKL1, GSTM3, USP32, HMGB1, PLA2G4B, RAB27A, LOC730098, IST1, FAM170A, C1orf116, EIF5A2,
HEPACAM, B3GNT7, TECPR2, RGSL1, EIF2B3, GCK, FZD8, SEH1L, CENPL, ACTN1, RPL26L1, RBP5, NHERF2, SOCS5, ABHD8, CEBPE, MTPAP, DDC, PROC, PNISR, SEC61A2, KLF1, R3HDM4, ITIH4, HINT3,
RADX, HS2ST1, SSTR5, ARAF, SMG9, MTLN, CDK13, TEAD1, KAT5, CCPG1, AFG2B, RBM43, PMIS2, CCNK, DLG2, POLQ, POLR2F, ABCB8, SRSF9, RRM2B, AKAP12, WIPF2, STRADB, NBEAL1, VPS36,
CXCL8, MCEE, PRRC2C, CLDN10, WDR3, CMBL, MEIOB, MRPL36, FAM193A, ZNF763, RYR1, LRRC24, NCOA4, ARMCX6, PLSCR1, XRCC1, WDR93, P4HA1, ST6GALNAC2, ZC3H11A, CEMIP2, MYADM, HERC5, TRPC4AP, MRPL43,
NHSL3, SMKR1, TXN2, NR2F1, TJP3, PPIA, VSIG1, ANAPC16, TXNDC16, LITAFD, HLA-DPA1, DDX54, NTMT1, ZNF428, TMEM217, TPM1, RBM15B, DAD1, COQ5, LURAP1, SLC6A8, CAPN3, MAPK7, GALT, APOE,
ARHGEF25, IQCN, APOH, PAPSS2, CLDN14, CFTR, PCIF1, TMEM63B, NLRP1, DCP1A, CBARP, CHCHD3, SLC68A1, ALDH3A2, ACBD7, SLC39A9, ZMYM3, UBN1, PLXNB1, NRDE2, FAM107B, BCKDHB, HOXB5, MYL6B, RNF168,
UBALD2, NARF, DBT, FURIN, ZNF574, SLX4, POLR2A, ZNF484, LAD1, TMEM70, SMOX, MYO9A, GPATCH1, KLK13, TM4SF19, LYPLA1, MOB3A, C1orf122, CBX5, HMBS, XTBD1, ARL5A, INCENP, ERRFI1, MNS1,
MIER2, USP9X, TRMT10A, DNM2, EDF1, PTPMT1, KLK2, PRMT5, TIGAR, C18orf32, STPG3, APLP2, BUB3, INTS11, C1D, UNK, LMO2, ZNF235, NBPF12, CHML, LCN15, TMEM192, CDKN2C, SDCBP, PTP4A1,
HSP90AA1, ZNF581, RINT1, KALRN, KPNA5, NDUFS1, RBBP8, ABCA2, SFT2D1, MRAS, CNTROB, KDM2A, FEZ1, DNASE2, CARD11, RUNDC1, GOLGA1, TSPAN12, AK4, URI1, BRCA1, ZNF383, SPINK9, FAM135B, CTNNAL1,
G3BP2, SMURF1, ICAM4, COMTD1, TMEM114, ASTN2, TMEM144, KHSRP, TRIM41, CXCL3, LSM3, LRCH1, AP1B1, AVPI1, PKD1L2, SRA1, MSRB2, AAGAB, SS18L2, CADM4, POLR2L, SMCO4, FKBP8, HOXA13, APOBEC3D,
FAF1, ROBO1, CNGA1, EFNB1, CSMD3, ERFL, LMBR1, COQ6, CYBC1, G6PC1, ZNF18, TDRKH, MYH7, THAP10, FBLL1, ADCYAP1, PARP12, ZFP91-CNTF, ZNF449, ZNF799, SLC10A7, IFNGR1, TCAIM, RUMY2, MED15,
FLVCR2, ATP5MC2, VPS37A, FADS3, PLXDC1, SRSF7, SELENOI, SLC38A9, LUC7L3, CACUL1, ATP6V0B, ZNF771, LMTK3, LRRC42, MAP3K6, EXOC2, SH2D4A, EIF2AK4, ZNF177, ARHGEF17, KMT2E, USP40, SC5D, HNRNPC, PYCR3,
MTM1, TNFAIP2, COPS4, HDGFL2, ATR, POLR2I, SYT10, ZNF658, POMK, TLL2, GALNT10, SIGLEC5, WDR89, TP53I13, SLC35E2A, COX7A2, PFN3, SOX7, MTARC1, ZMYM1, EVA1C, ZNF736, AK8, C2orf72, PROSER1,
TMPRSS6, TPP2, ANKRD65, PHKG1, ZNF599, TMEM80, GID8, SDCBP2, SIRT3, GOLGA8A, ALDOA, GPRIN1, NLE1, RPUSD1, MRPS27, EIPR1, PLEKHA1, UBE2G2, DNAJC16, CDC20, RESF1, SIRT1, SERINC4, ADH5, CAPZA2,
TGIF2, EHBP1L1, FLI1, SYCE2, SS18L1, APBA2, ELP6, STOML2, SLAIN1, CCNA1, SLIT1, YJU2, GSPT2, RIPK2, RBSN, SAMD9, ZNF430, MARF1, FBXO46, DDX19A, PPFIA4, WDR1, PRF1, KRTAP2-3, GK5,
TRIM47, TMEM184C, SAXO4, SLC12A6, GOLPH3L, TAF1, POLR2J3, TRPS1, CRK, INSIG1, GPRC5B, RNF38, VARS2, CD83, UROD, ZNF639, ZNF324, SYK, ZNF554, ERLN, GLRX5, TTC23L, PARP4, LRRC8E, NAGLU,
SF3B3, NMBR, CFAP53, FBLN2, ZNF557, SETD7, GSTM4, LRRC28, HCAR2, TMEM78, ADAMTS7, ZNF284, GABRE, ACSM3, AHR, GOLGB1, TTYH3, PEAR1, SIL1, DDIT3, HAPLN3, CFAP57, CWC25, NR2C2, GATC,
UAP1, RALBP1, VAV1, AFG2A, ELF1, SNRNP27, MED26, ADGRG3, GIPC1, CCDC137, CD58, CREB3, FOXK2, CDON, ERMP1, RNF141, IGFL4, RSF1, TMEM238, B3GAT3, UBE3D, PYM1, COQ3, ZNF234, GAPDH,
AQP8, SFXN4, EIF1, YRDC, DCSTAMP, ZNF836, SULT2B1, TMED3, MAST1, BCL9L, TCAF2C, ZNF426, CNST, LOXL4, RPS29, SHLD3, PRAME, TMEM128, MAMSTR, NADK, GPALPP1, IDI1, TIRAP, PEX11A, NFKBIL1,
DBNDD2, NACC1, LRRC14, THEM4, PBLD, RAD21L1, SARS2, CFAP96, SPTLC2, MPV17, TBX6, SLC22A15, TMEM170B, RSPH14, ZNF703, PPP1R37, P2RY6, ATP5PB, PIGZ, HLA-DMB, UBE2L3, EIF3B, CCDC107, ZNF136, HAT1,
ANKRD13C-DT, RBM25, PHLDB2, GIGYF1, ZNF600, JRK, ACTR3B, POLR2K, HNRNPUL1, DDX39B, BTBD7, FAM3B, CHTF8, LDHA, CUL9, PIGV, MARCHF8, CMTR2, FOXP1, ANKHD1, RABGAP1, TEX261, NEMP1, CGB1, EID2,
SETD6, UPF1, ALKBH3, BTD, BTG3, PTMA, CFB, ADGRD1, CBR1, METTL23, IMP4, CNDP2, UTS2B, SLC9B2, CHRNB1, UMPS, TMEM9, MYH10, SATB2, VPS13C, MRPL34, SLC7A2, TAS2R19, LRRIQ3, METTL14,
DSG2, PLXNB2, RBKS, CTNNBIP1, SEMA6A, TRAV40, EMP3, FBXO4, GIN1, LEPR, ZKSCAN5, MLX, ZHX1-C8orf76, KIFC1, ETS2, COMMD10, CRIM1, WRAP73, ANKZF1, SPPL2A, ATG14, TSEN15, SKP1, ZNF878, RPL41,
C15orf61, ABCC3, DET1, CEACAM5, SRRM2, SPI1, ANKRD33B, SLC35B2, DDX56, RPS20, PGAP3, KMT2B, EAF2, ORC6, QPRT, CNP, LMO4, ACER3, TBC1D32, TUBAL3, SNRNP200, PAF1, ZNF644, VBP1, IP6K1,
VAPA, DEFB121, COX16, CENATAC, C2CD2L, H2AC7, AVP, RGS14, TAOK2, ZC3H7B, CD19, STN1, FAM131A, DMKN, MEA1, TMEM92, PLCB2, ACO1, SEZ6L2, DRAP1, CHURC1, PPIL1, DENND1C, PDK2, PALS1,
ZNF174, DLG4, TMEM63A, SEC14L5, DNAJC3, HOXA6, RBM27, BRSK2, TCF7, ATP13A3, TSHZ1, OSBPL6, SEPTIN7, CARS1, ISM1, MYO9B, FASTKD5, TMEM278, F11R, ABHD4, RBFOX2, FZD5, NOSIP, PCSK7, ZNF765,
NPTN, SLF1, ECPAS, APEH, DPY19L4, PLSCR3, DUSP1, SCCPDH, ZNF529, TXNDC2, MRPS34, COQ4, ORC1, WDR18, SAP18, ABHD13, RAMAC, ZNF133, NBR1, FBXW9, NEIL1, NDUFB1, AXIN1, MMADHC, TEX55,
KYAT1, SIRAL1, ANO10, ASB1, PLAC8, KLHL23, GARS1, SLC39A5, ZNF507, FMC1, SLC20A1, ICAM2, TAF1A, WDCP, PRPH, SPINT2, IPPK, E2F6, CLGN, NPC1, RSPH6A, PPP1R3E, GFER, MBNL1, NELFA,
SMAGP, SIGMAR1, ZNF564, MLLT6, RDH11, LARP7, MCRIP1, PXK, NLRP14, TRAPPC6A, DNAJA1, EIF5, ORM1, AHI1, PPP1R3C, SYNPO, PLTP, TMEM59, SYDE2, CDHR3, COQ10A, METTL16, LRRC49, SLC47A1, SPRR3,
TMEM107, ICA1L, RP2, PSMD2, MASP2, ALCAM, PRRT3, MIF, CYB5R3, ADIRF, KLB, LYRM1, FBXL3, MAGED1, TEX264, KCTD5, GPR132, NFE2L3, E2F2, SLC16A1, SAMD12, ZNF510, ARHGAP17, ZBTB37, SIPA1,
ZNF516, TAFA2, URM1, CENPM, MRPL50, NDUFA11, LONP2, ZDHHC5, WNT11, SCD, CYP26A1, PICK1, PYGO2, C19orf25, NUP50, PRELID2, E2F3, ZNF788P, FUS, SUMO1, SMIM26, CBFB, DDIT4, NFIC, SLC2A4RG,
EBF4, MAGEC1, UQCR10, SALL2, GSTK1, NDUFC1, COPZ2, GLIPR1L2, TGIF2-RAB5IF, B3GALNT2, TRPA1, ST13, LDAF1, GPR176, B4GALT6, TTC29, SLC25A38, PLIN5, SLX4IP, RCAN2, TRAV26-1, NUCB2, NEBL, DPCD, MTCL2,
PLEKHO1, ZNF607, ZNF404, NDUFA6, CSTPP1, WARS2, MX2, DST, TRAPPC11, HSH2D, PIGU, CEP83, PAPOLG, LARGE1, BLTP3B, CMIP, CFAP221, TRIP10, POC1B, RNASEH2C, ACOT7, TRIM11, S1PR1, KIRREL3, RPL23A,
SLC39A13, MIOX, DHX16, TMCO2, REX1BD, CACNA1F, AKAP7, KIRREL2, IER3IP1, ARHGAP22, CYTH1, RELA, POLR1C, CRTC3, INSRR, ADAT3, MTRF1L, LMF2, STARD3, DCXR, ASAH1, SCO1, GAL3ST4, WDR47, EHD1,
CCDC171, RNPC3, PKMYT1, KCTD10, CPOX, WDFY2, NFYC, NUP93, ZFR2, GGA3, UQCRH, NCAPH2, SLC13A5, MTG1, ASNSD1, CRADD, INPP1, MEN1, KANSL2, CES3, MTMR12, KDM1A, TIMM44, FZD7, MISO1,
MED14, ZNF184, CKMT2, STK32C, ANKRD18A, ANGPTL6, CCDC142, CDK9, HMCES, CATSPER1, PHF20L1, SLC45A4, BAIAP2L1, IDH3B, DLST, TTC21B, ZFPM2, TEKT1, ACSS2, CDK3, FAM217B, BSDC1, PC, NBPF26, PTPN1,
SEC24B, PHPT1, STARD7, ACBD3, SELENOP, MFSD8, POP7, ZDHHC9, C11orf96, EXTL2, TIMP1, DEF8, TRNAU1AP, RITA1, MT-ND1, VMA22, ZNF26, YWHAB, HYPK, FOXD1, PLEKHA5, HEXIM2, CAVIN1, COX7A2L, RANBP1,
CCDC134, PERM1, OSBP2, SYNGR4, AKT3, SSR3, RNF11, PIERCE2, SLC38A12, LGALSL, BMP2, FKBP5, PSMG2, PIK3R1, FBXL13, CYTH2, TRPC7, FKBP4, SETD1A, SIRT5, AQP11, BABAM1, ADAT2, MPRIP, STXBP5L,
IGDCC3, DIMT1, COPS7A, RASGRP3, ZNF552, ZNF609, PTPRA, GNPTAB, ZAP70, PPM1G, GALNT13, SNRPA1, WDR83, PIM1, RALGDS, ASPHD1, CCDC13, BEND3, ZCCHC8, PPP2CB, TCF7L2, PGBD4, DGAT2, NT5DC3, CASTOR3P,
TLX2, CCDC47, TMEM179, NOL7, SCRN2, RAB11FIP2, MPI, MAGEB2, INO80, CDK18, ITGB4, RHOBTB1, RIPK1, GORASP1, GSDMA, PLEKHM1, PFDN4, NPFFR2, DEMA1, CAMK2G, ACTR2, DLX1, PAIP1, FADS2, TIPIN,
STIL, SPACA9, ACTL6B, VCL, PRRT2, EXOSC5, MAP3K3, ENPP1, MPC2, PASK, CASP9, SV2A, ICAM1, RHOH, ZNF550, ADH4, COQ10B, NR2C2AP, SNX10, MMP11, ST6GALNAC4, FEZ2, RRAS, IFT22, MTRFR,
OSGIN2, ZNF212, DNAH11, LAPTM4A, ABHD17B, CAMK2N1, SEMA6C, AQP7, IL1R1, SURF4, CIMAP1C, MAPKAP1, SIN3A, IGF2BP2, FHOD3, CDC42, VWA5A, CD82, COX19, PBX2, COX8A, PLEKHB2, PRRG2, TMC6, CDH24,
KLLN, CD7, DCAF6, SHQ1, LCTL, SPSB3, PEG10, COMT, FGF9, GTF2IRD1, KDM4A, BCL6, DAB1, TNNT1, RPP21, KPNA4, PCBP2, SNAPC5, PTAR1, TOMM40L, C1orf226, DHX33, GPATCH4, DUSP14, COX10,
CRYL1, DLL3, GMPR, HDAC10, SLIRP, STEAP3, LLGL1, FAM227B, APOBR, FBN3, MAGEA1, WBP4, BAX, IL10RB, KATNAL1, ANPEP, SLC2A3, COG2, LIN54, ZNF84, ZNF385C, PKIB, VRTN, HEPH, PXMP4,
PAFAH1B1, ZNF473, TCF7L1, FBXO38, KCNJ10, RSRC2, ARHGEF18, NTRK1, PSMG4, EIF2D, ABCA4, MED19, GSS, SNCB, VGLL1, PTDSS2, TRIM38, STAT4, TP53BP1, C20orf204, ZNF77, MAP1LC3B2, RPL24, POC1B-GALNT4, AMDHD1,
TUBD1, CALB1, CCDC184, ABCA10, CDYL, TCAP, TM7SF3, SNX32, ZNF286B, FDFT1, ITPRIPL2, GSPT1, FANCE, TTC32, CBFA2T2, BTBD8, SNX3, PLAG1, SQLE, ZSCAN5A, C14orf119, EGR3, DERA, PSMB3, MPPE1,
WDR53, COA5, ATOSA, NOPCHAP1, VDAC1, CKLF, BCL2L1, PGBD3, CTSF, ZSCAN22, FHOD1, UNC80, HTT, TRA2B, MIA3, BTBD1, CATSPERB, VPS37D, ZNF570, AVPR2, DDX42, NPAS2, MIOS, RARS2, RNF212B,
AJM1, ZBED11, KREMEN2, IFT80, TMEM50A, CGB2, VWA1, AKAP5, IL17B, PARS2, CAMSAP3, SLC35B1, TTBK1, SH2D7, DENND10, PMS2, STAR, MELK, TMEM40, KHDC1, ZZZ3, TCEAL9, RNF44, VPS11, UBB,
RP9, UBA2, KIF2C, AFG3L2, TNS1, NIPSNAP3A, SENP5, CALM1, B3GNT2, RAD51AP1, FAM91A1, SH3BGRL2, GDF15, G2E3, FAM43A, RAB39B, KIAA0753, CCZ1, SLC45A2, TELO2, TMED9, TSEN2, NT5C1A, LSM12, STIM2,
C16orf86, PDCD6IP, ZNG1A, NANS, PSMC5, ZCCHC17, ZBTB47, UBE2V2, ABCC4, RPS10-NUDT3, ZNF425, CFAP69, PKD2, EIF2AK3, DHX15, ATRN, XRN1, CYP11B2, ATP6V1G2-DDX39B, PSTPIP2, COX7C, TMEM123, DYNLT3, HLA-DOB, RTCB,
THPO, NFS1, ZCRB1, PPP2R5E, LGI4, ZMAT1, BLOC1S3, CTTNBP2, TRMO, PSMB10, APOBEC1, SMARCA5, TOPBP1, SEPTIN9, MFAP3L, MAPKAPK5, C8B, ZNF225, GALNT11, DYRK1A, KLHL2, EFNA4, STEAP2, GYPB, ZNF25,
GTF2H3, PCDHGA1, STXBP4, GEMIN4, ZNF770, GADD45B, NPRL2, FNIP2, DSEL, NQO1, ERVFRD-1, TMPRSS7, CAMKMT, FOXJ1, RGS3, PPP1R12C, ZNF841, DIS3L, NECAB3, TUBA3C, SPATA1, ALDH1B1, TUBB6, GDPD4, SGTB,
SEC22A, TEF, RC3H2, CHAF1A, PHKG2, ARL8A, PARP3, DNAH3, SPSB1, CTDSPL2, ZNF438, PPP4C, LYSMD1, RGS9BP, NIPSNAP1, SAXO2, INTS5, SETD3, NSDHL, PPP2R1A, INPP5F, TXNL1, REV1, NKAIN4, DIRAS1
